Organism: Drosophila melanogaster
Source: FlyEnrichr library GO Biological Process GeneRIF Predicted zscore
Set type: genes predicted for the term from their co-expression with genes already linked to it

Genes (127):
Sxl, Shal, cmpy, Rtnl1, Rop, Hs3st-A, Rbp, Ae2, ey, Snap25, ths, Vha100-1, Klp68D, Pur-alpha, stmA, Hs3st-B, Tusp, PIP4K, Nep4, shi, Lgr1, brp, Ggamma1, unc-13, rdgB,
unc-104, Syn, Cds, wit, Plc21C, Ace, hook, ninaB, dlg1, Dh44-R1, Rh7, pan, nwk, Drep3, Ddc, sNPF, Lis-1, nSyb, Synj, Syt4, miple1, Rab3, CRMP, anchor, Pde6,
CaMKII, slgA, aPKC, Oamb, bchs, side, jeb, ewg, List, lap, Alk, Syt1, bdl, AGO1, Nep3, Lrrk, RabX4, Lrp4, Csas, Galphao, toy, Schip1, Rbfox1, pHCl-1, robo3,
chn, Tob, Aplip1, Fbxl4, Appl, Sik2, mGluR, Csp, Octalpha2R, Cadps, Klp64D, alphaSnap, futsch, Galphaq, Dop1R2, beat-Ia, fwe, inaE, Lar, Zyx, Dap160, Ten-a, Nf1, CASK, wkd,
Dop1R1, Sema1a, cpx, elav, pre-mod(mdg4)-AD, 2mit, rut, tow, Nlg2, Gfrl, Nrx-1, Atg1, 5-HT7, Tace, Eph, repo, Pka-C1, 5-HT1A, Cow, Nlg3, 5-HT2B, fred, tau, mei-P26, Actbeta,
Scgbeta, comt

Gene set: choline catabolic process (GO:0042426)
